Organism: Mus musculus
Source: Enrichr library Allen Brain Atlas
Set type: genes expressed above or below the brain average in a brain structure
Resource: http://www.brain-map.org/

Up-regulated or higher (301):
Aanat, Aass, Abcc2, Abhd10, Abtb2, Adam19, Adamts10, Adamtsl1, Agpat3, Aif1, Alx1, Angptl1, Angptl6, Ano2, Apcs, Apoa5, Aqp5, Aqp9, Arhgap28, Arl5b, Armcx5, Asb11, Asb9, Atp1b4, Aurkb,
Awat1, Axin1, Baz2b, Bdkrb2, Birc3, Bnipl, Bpifa3, C10ORF11, C10ORF2, C16ORF62, C16ORF78, C1ORF74, C2cd4a, C8ORF74, Cabyr, Casp8ap2, Ccdc34, Ccdc61, Ccne2, Ccr6, Cd300lg, Cd80, Cdc42ep5, Cdca4, Cenpk,
Cideb, Cldnd2, Cln8, Clybl, Cndp1, Cnih3, Cnot6, Col24a1, Cops9, Crabp2, Cradd, Crh, Dcdc5, Dctd, Ddx11, Dkk4, Dmrta1, Dnai7, Dnajb7, Dpt, Dpysl4, Edem1, Efhd1, Elf4, Engase,
Eras, Etv3, Exog, Fam170a, Fam170b, Fbxo17, Fbxw8, Fgf20, Fmn1, Folr2, Foxr1, Frem2, Frs3, Gabra6, Gabrg1, Galnt12, Gba1, Gbe1, Gbx2, Gcnt3, Gemin5, Gfra3, Ggct, Gjd2, Gnpnat1,
Gp2, Gp9, Gpha2, Gpr139, Gpr183, Gpr82, Gpx7, Grin3b, Gtf3a, H1f8, H3c8, Hars2, Heatr5a, Heatr6, Hectd3, Hilpda, Hmx1, Hoxc4, Hoxd10, Hpx, Iho1, Il12rb1, Il20ra, Ing1, Iqcj,
Irak1bp1, Irf7, Irgm1, Itga11, Itgae, Jkamp, Jmjd8, Kcna7, Kcne3, Kcng1, Kcnj12, Kcnj8, Kcp, KIAA0391, Kiss1, Klf1, Klhl15, Klhl25, Kremen2, Krt4, Krtap15-1, Krtcap2, Lad1, Lhx5, Lipm,
Lmo2, Lmx1b, Lrrc34, Lrriq4, Ly6g6d, Mall, Map4k5, Mapk12, Mast4, Mc3r, Mki67, Mlxipl, Mpz, Mrpl30, Mrpl33, MS4A6A, Msgn1, Msto1, Mtap, Myh7, Myl12b, Myot, Ncoa4, Ndufaf1, Ndufaf2,
Nfatc2ip, Nfe2l2, Nod2, Nodal, Myc, Nr1h3, Nrg3, Nudcd2, Ocm, Olig3, Or13a1, Or2c1, Or2t6, Or51d1, Palb2, Parp16, Parvb, Patl2, Pcsk4, Pgm1, Pkdrej, Pla1a, Plac8, Plscr5, Plxna3,
Pmel, Poc1b, Pou2f3, Pou4f1, Pou4f3, Ppp1r3a, Prkab1, Prodh2, Prss35, Prss42, Pspn, Ptpmt1, Ptpn18, Ptprt, Rad9b, Rasgrp3, Rbm4b, Rcl1, Rem1, Rims4, Rtkn, Runx1, S100a10, Sack1e, Samd3,
Saxo1, Scn9a, Selenov, Sema4a, Sla, Setbp1, Sfrp2, She, Shh, Shq1, Slc10a5, Slc22a13, Slc23a3, Slc25a31, Slc2a4, Slc33a2, Slc4a8, Slc6a14, SLCO6A1, Snx22, Snx8, Spint4, Sprr1a, Srms, St8sia4,
Stk32a, Sycp3, Sytl4, Taf1d, Taf5, TAS2R1, TAS2R4, Tbx15, Tcfl5, Tekt4, Tent5d, Tex28, Tgif1, Thada, Thtpa, Tigd4, Tiprl, Tmc1, Tmc4, Tmc6, Tmem117, Tmem169, Tmem54, Tnni3, Tnnt2,
Top2a, Tph2, Trpm1, Trpv1, Tshb, Tssc4, Ttc34, Tut4, UGT2B28, Usp50, Vrtn, Vsx2, Wbp2nl, Wdfy4, Wdr72, Wnt10b, Wnt2b, Wnt4, Wnt8b, Xpnpep2, Zfp341, Zfp618, ZNF362, ZNF408, ZNF559-ZNF177,
Zp2

Down-regulated or lower (300):
4833439L19Rik, Abhd13, Acot2, Aebp2, Agbl5, Ahsa1, Alas1, Aldh3a2, Amotl2, Amz2, Ap4e1, Arhgdib, Armc1, Asrgl1, Atat1, Atf7ip, Atg13, Atp6v0a2, Atp6v1e2, Azi2, Banp, Baz1b, Bbs9, Bcap29, Bclaf1,
Blk, Bptf, Brox, C11ORF30, C19ORF70, C1qa, C1qc, C1qtnf4, C6ORF62, Calr, Capg, Cavin3, Ccnl2, Cd200r1l, Cd47, Cdc27, Cdc42bpa, Cdh8, Cdk17, Cdk5r2, Cdk7, Cdx1, CES3, Chd3, Chrnd,
Cilk1, Cirbp, Clic1, Clk4, Cnot10, Cntrob, Copb1, Cpox, Csf1r, Ctps2, Ctsa, Cyba, Dab2, Dctn5, Ddx41, Deaf1, Derl1, Dgat2, Dhrs7b, Dhx8, Dis3l2, Edc4, Eef1g, Eif2ak2, Eif3c,
Eif4ebp1, Elk4, Eng, Ereg, Esam, Esco1, Exosc10, Fam133b, Fam32a, Fam81a, Fbh1, Fbxo21, Fbxo25, Fbxo4, Fgf3, Fkbp15, Fkbp1a, Flcn, Flot1, Frmd8, FUT10, Fxn, Fxr2, Gabra1, Gapvd1,
Gga1, Gja1, Gjc1, Gpr162, Gpr17, Gria2, Grik2, Grin2b, Gsg1, HIST1H2BO, Hmg20a, Hnrnpl, Hnrnpu, Hsd17b4, Iffo2, Ifrd2, Igfbpl1, Itgam, Itgb7, Itm2c, Itpr1, Katnal1, Kcnip3, Kcnj9, Kcnk16,
Kctd11, Kdelr1, Kdm3a, Kirrel3, Klf4, Klhdc4, Ky, Lrrc4b, Macc1, Macroh2a1, Maff, Man1a2, Mat2a, Matr3, Mccc2, Med17, Med29, Mettl25b, Mgst1, Mlf2, Mlph, Mprip, Mpv17l2, Mri1, Mrpl2,
Mrps16, Psap, Mtmr4, Mtus2, Mvp, Myog, Myt1l, Naa35, Narf, Ncln, Ndufb11, Neu3, Nme6, Nono, Npepps, Nr2f2, Nucks1, Nudt2, Nusap1, Nxph3, Oaf, Olah, Olfml3, Osbp2, Osbpl2,
Oxnad1, P3h4, Pabir1, Pank3, Parp8, Pawr, Pdx1, Pdzd11, Pdzd4, Pdzrn4, Per2, Pes1, Pf4, Pfkp, Phc1, Phf1, Pigl, Pigs, Pigyl, Pik3r2, Pla2g4e, Plcd3, Plcl2, Plec, Pnoc,
Pogk, Ppa2, Ppp1r16b, Pkd1, Prpf19, Prpf6, Prrc2a, Psmc3ip, Pten, Ptk2, Ptprn2, Ptprz1, Rapgefl1, Rbm34, Rdh16, Rictor, Rnase13, Rnasek, Rnf122, Rnf141, Rnf25, Rpl21, Rps3, Rps6kb2, Rrs1,
Rtn4, Samd14, Sbf1, Scly, Sdhc, Sec61a1, Sema3f, Senp2, Senp6, Serpinb11, Serpine2, Sh2d5, Sh3rf2, Shisa7, Sidt2, Sike1, Six2, Six3, Slc10a2, Slc16a11, Slc17a9, Slc25a23, Slc27a1, Slc30a2, Slc6a1,
Sobp, Spag5, Spon1, Sppl3, St6gal1, St8sia2, Stk16, Stt3b, Syne1, Syt5, Taf6l, Tafa3, Tbc1d10a, Tbc1d8, Tdrkh, Tecpr1, Tecrl, Tef, Tex9, Tia1, Tial1, Tjp2, Tmbim6, Tmc8, Tmeff2,
Tmem132a, Tmem222, Tnrc6b, Tpsg1, Trank1, Trappc9, Tril, Trit1, Tubgcp2, U2af2, Ubl7, Ubp1, Unc13b, Usp30, Usp4, Utp11, Utp23, Vegfa, Vps37d, Vtn, Wipi1, Wnt3a, Xrcc2, Zfp445, ZNF644

Gene list: r8 basal plate
